Curated Gene Ontology annotations of one organism
Evidence codes: ISS sequence or structural similarity

extracellular region (cellular component, GO:0005576)
- P86661 (Periviscerokinin-1): located in, ISS
- P86662 (Periviscerokinin-2): located in, ISS

Organism: Miomantis paykullii
